Oxidized glutathione
Homo sapiens, Harmonizome dataset HMDB Metabolites of Enzymes

Link: http://www.hmdb.ca/metabolites/HMDB03337
Set type: metabolite
Association: protein-metabolite associations by manual literature curation
Measurement: association by literature curation

Genes (14):
- ANPEP (alanyl aminopeptidase, membrane)
- GPX1 (glutathione peroxidase 1)
- GPX2 (glutathione peroxidase 2)
- GPX3 (glutathione peroxidase 3)
- GPX4 (glutathione peroxidase 4)
- GPX5 (glutathione peroxidase 5)
- GPX6 (glutathione peroxidase 6)
- GPX7 (glutathione peroxidase 7)
- GPX8 (glutathione peroxidase 8 (putative))
- GSR (glutathione-disulfide reductase)
- GSTO1 (glutathione S-transferase omega 1)
- GSTO2 (glutathione S-transferase omega 2)
- PRDX6 (peroxiredoxin 6)
- TXNDC12 (thioredoxin domain containing 12)
